# positive regulation of motor neuron migration (GO:1905485)

Organism: Caenorhabditis elegans
Source: WormEnrichr library GO Biological Process 2018
Set type: genes annotated to a Gene Ontology biological process

Genes (10):
- cfz-2 (Frizzled-2)
- cwn-1 (Protein Wnt-1)
- cwn-2 (Protein Wnt-2)
- egl-20 (Protein Wnt)
- lin-17 (Frizzled-4)
- lin-18 (Inactive tyrosine-protein kinase RYK)
- lin-44 (Abnormal cell lineage protein 44)
- mig-1 (Frizzled-4)
- mom-2 (Protein mom-2)
- mom-5 (Protein mom-5)
